Organism: Mus musculus
Source: Enrichr library Allen Brain Atlas 10x scRNA 2021
Set type: marker genes of a cell type
Resource: https://portal.brain-map.org/

Up-regulated or higher (13):
- Arhgef37 (Rho guanine nucleotide exchange factor 37)
- Csdc2 (cold shock domain containing C2, RNA binding)
- Fam184b (family with sequence similarity 184, member B)
- Intu (inturned planar cell polarity protein)
- Larp1b (La ribonucleoprotein 1B)
- Lrrc8b (leucine rich repeat containing 8 family, member B)
- Mir670hg (MIR670 host gene (non-protein coding))
- Pde1c (phosphodiesterase 1C)
- Phka2 (phosphorylase kinase alpha 2)
- Rgs7bp (regulator of G-protein signalling 7 binding protein)
- Rgs8 (regulator of G-protein signaling 8)
- Sfxn1 (sideroflexin 1)
- Sorcs2 (sortilin-related VPS10 domain containing receptor 2)

Down-regulated or lower (60):
Epha5 Grid2 Pcdh17 Nxph1 Ctxn1 Ralyl Dgki Inpp4a Ahi1 Cdc42bpa Cdr1os Samd12 Spag5 Brinp1 Csrnp3 Syt4 Fut9 Ppp2r2c Elavl4 Mmp16 Gria3 Pde1a Ppp2r2b Agbl4 Dscam
Uchl1 Dync1i1 Bmerb1 Cacna1c Hsph1 Pak1 Slc8a1 Kcnma1 Gng13 Ntm Camk1d Prickle1 Ncoa7 Gda Aplp1 5730522E02Rik Arhgef9 Lrfn5 Ptprs Spock1 Sorbs2 Psd3 Srcin1 Marcks Tspan13
Bcl11a Smim48 B230209E15Rik Pgm2l1 Trio Nos1ap Pnma8b Camk4 Srrm3 Kcnq3

Set: Mouse 40 Vip
